Organism: Caenorhabditis elegans
Source: Gene Ontology annotations
Aspect: biological process
Evidence codes: IBA biological aspect of ancestor

Genes annotated directly (1):
- nsun-2 (Doublecortin domain-containing protein;SAM-dependent MTase RsmB/NOP-type domain-containing protein;tRNA (cytosine(34)-C(5))-methyltransferase): involved in, IBA

GO term: tRNA wobble base cytosine methylation
The process in which the base of cytosine at position 34 in the anticodon of a tRNA is post-transcriptionally methylated at the C5 position.
Identifier: GO:0002127
Synonyms: wobble position m5C biosynthesis
Parent terms: is a tRNA wobble cytosine modification; is a tRNA C5-cytosine methylation
